# GO0048169 regulation of long term neuronal synaptic plasticity

Organism: Homo sapiens
Source: miEAA, miRWalk GO mature

microRNAs (39):
hsa-miR-335-5p, hsa-miR-192-5p, hsa-let-7g-5p, hsa-miR-183-5p, hsa-miR-153-3p, hsa-miR-143-3p, hsa-miR-26b-5p, hsa-miR-10b-5p, hsa-miR-92b-3p, hsa-miR-124-3p, hsa-miR-877-3p, hsa-miR-155-5p, hsa-miR-504-5p, hsa-miR-20a-3p, hsa-miR-1301-3p, hsa-miR-92a-3p, hsa-miR-98-5p, hsa-miR-126-3p, hsa-let-7b-5p, hsa-miR-217-5p, hsa-miR-215-5p, hsa-let-7c-5p, hsa-miR-186-5p, hsa-miR-370-3p, hsa-let-7e-5p,
hsa-miR-125b-5p, hsa-miR-20a-5p, hsa-miR-7-5p, hsa-miR-622, hsa-miR-181c-5p, hsa-miR-96-5p, hsa-miR-181a-5p, hsa-miR-145-5p, hsa-let-7a-5p, hsa-miR-181d-5p, hsa-miR-18a-3p, hsa-miR-148b-3p, hsa-miR-193b-3p, hsa-miR-615-3p
